# CEBPZ (CCAAT enhancer binding protein zeta)

Organism: Homo sapiens
Source: ChEA3 tissue library, liver
Content: genes co-expressed with the factor in samples of this tissue

Co-expressed genes (300):
HAUS6, ABCE1, NOC3L, NUP107, PPAT, MAK16, DDX18, NAA15, GTF3C3, SMARCA5, HEATR1, SASS6, RBM27, NAA25, GPATCH11, NOL8, WDR75, BRIX1, WRN, DDX21, STRN, FUBP1, U2SURP, WDR3, NOL11,
MTREX, SERBP1, TFAM, SUPT16H, LARS1, G2E3, PRPF40A, METAP2, CNOT10, GEMIN5, FBXO45, LRPPRC, PHF6, TSR1, NOLC1, UTP14A, SYNCRIP, HLTF, SRSF1, ERI1, ETF1, GART, TOPORS, BCLAF1, TARS1,
DDX1, TTC27, EXOSC9, HBS1L, GRPEL2, NUP133, RPL7L1, RSL24D1, DHX9, SUZ12, TYW3, MATR3, SOCS4, WDHD1, DHX15, CDC27, SRPK1, EPRS1, CCNT1, KIAA1143, SMC2, SUV39H2, DBF4, NIFK, ZC3H15,
DEK, G3BP1, URB2, TGS1, ATP6V0A2, KBTBD8, ESCO2, TMPO, RIOK2, NCBP1, FBXO5, LTV1, SRSF10, EIF2S1, RBM12B, NPM1, NDC1, RIF1, EIF3M, PUS7, CCT4, TOP2B, INTS2, STXBP5, FANCM,
HSPA14, BORA, GSPT1, GTPBP4, MTAP, LYAR, ZNF146, POT1, RIOK1, HNRNPU, XPO4, RNGTT, TPR, ZNF569, CDC25A, MCM10, GNL2, MLH1, KRR1, CENPF, XPO1, RMP64, POLR1B, AGPS, CCDC59,
LRRC58, NUCLEOLIN, SSB, CTDSPL2, MTFR2, ZNF197, KIF20B, CEP295, EXO1, HMMR, UTP15, USP1, ANKRD18B, EIF3A, RANBP2, ZRANB2, RPS6KB1, BLM, CWC22, HNRNPA1, MIS18BP1, IPO5, ZUP1, PLK4, CPSF2,
DHX57, SF3A3, MTIF2, BAZ1A, PAXBP1, DIS3, SRFBP1, KIF11, HNRNPR, NUP58, TCERG1, KIF14, RFC4, PALB2, ANAPC1, NOL10, VRK1, CCDC138, LMNB1, CTD-2116N17.1, NUDT21, NOP14, SNW1, SPAST, CKAP5,
TOP2A, FANCI, UTP20, TAF4B, PUM3, TTK, EXOC5, MFAP3, ZNF887P, ZBTB35, TAF1B, GAD1, HPGDS, NEMP1, KIF15, RANBP6, ANP32E, RBL1, ZGRF1, PA2G4, RAD54B, SMC3, RP3-468K18.6, NUP50, RAD51AP1,
MSH2, INTS13, IARS1, OSBPL8, ZNF227, COIL, MRE11, SEH1L, DDX10, ATP11B, POLA1, UBA2, BRCA1, SMARCAD1, RFC3, IQCB1, TOPBP1, ORC1, NUP37, LTN1, ERCC6L, PPWD1, ARHGAP11A, EDRF1, ATAD2B,
CCP110, RLF, SGO1, WDR43, TFRC, SRSF3, CENPE, NCAPG, KNTC1, RSBN1, ZFR, CHD1, OGFOD1, EED, MPHOSPH10, ZNF12, CDCA2, SSRP1, POLQ, RRM1, CPAP, DTL, EIF3E, MTA2, ASPM,
OTUD6B, OBI1, USP32P3, AP4E1, STRBP, TEX10, MSH6, RLIM, HAUS2, SF3B3, RBM15, DNTTIP2, HNRNPK, RP11-564D11.3, USP24, KIF18A, EIF4B, COPS2, LIN9, SLC30A6, DPY19L2P1, CIP2A, PDCD11, CDC7, GAPVD1,
HASPIN, TASOR2, PPIL4, CCT8, MCMBP, KIT, SPIN4, KNL1, RP11-454L9.2, KIAA0586, NVL, AUNIP, CLSPN, MCPH1, NRSN1, BRCA2, FBXO30, SMCHD1, CDC40, ASIC4, H1-4, NUP205, API5, LXN, TTF2
